# Succinate dehydrogenase complex

Organism: Homo sapiens
Source: Enrichr library Jensen COMPARTMENTS
Set type: proteins located in a subcellular compartment
Resource: http://compartments.jensenlab.org/

Genes (184):
18S, ABAT, ABCB5, ACO1, ACOD1, ACP2, ACTB, AHSP, ALB, ALK, ANO1, APEH, ARID3A, ATP5F1B, ATP5MC1, B2M, BAG6, BDH1, BOLA3, CA9, CASP3, CDH16, CEPT1, CHPT1, CIAO3,
CLEC5A, CLYBL, CNDP1, CNGA1, COPG2IT1, COX14, COX4I1, COX4I2, COX6A2, CRYZ, CS, CTRB1, CYC1, DECR1, DHODH, DMGDH, E7EVK2, ECI2, EEF1A1, EEF1A2, EEF1G, EIF3K, ELP1, FES, FH,
FLAD1, FOXP1, FTCD, FXN, G3V173, GAPDH, GLB1, GLS, GPD2, H2AC11, H2AC13, H2AC15, H2AC16, H2AC17, HAAO, HBS1L, HIF1A, HMBS, HOXB13, HPRT1, HSA-MIR-210-3P, HSCB, HSPA4, HTR2B, IDH1,
INO80, INS, ISCA1, ISCA2, ISCU, ITIH5, KIRREL3, KIT, KLK2, KLLN, LDHA, LDHB, LDHC, LYRM4, MAX, MDH1, MED4, MGAM, MLLT1, MMD, MOS, MRPL44, MRPS14, MRPS5, MRRF,
MT-CO1, MT-CO2, MT-CYB, MT-ND2, MT-ND4, MT-ND5, MT-TK, MTG1, MYH4, MYH6, NDUA7, NDUFA5, NDUFA7, NDUFS3, NDUFS6, NF1, NFS1, NFU1, NPTX2, NRF1, NTPCR, NUBPL, OGDH, OGDHL, PARTICL,
PAX8, PC, PCCA, PDE1C, PDGFRA, PGK1, PGLS, PHLDA2, PLN, PPARG, PPARGC1A, PPIA, PSPH, PTEN, PTPMT1, PUS1, QPCT, RET, RFK, RIT1, RPL12, RPL13, RPL19, RPL30, RPL32,
RPL4, RPL8, RPS11, RPS14, RPS18, SARDH, SDF4, SDHA, SDHAF1, SDHAF2, SDHAF3, SDHB, SDHC, SDHD, SIRT5, SLC18A1, SLC1A5, SLC43A2, SLC7A6, TAFAZZIN, TBP, TFAM, TFE3, TMEM127, TSHZ1,
TUB, UBC, UCP3, UQCRC2, VARS1, WDTC1, XK, YWHAZ, ZFYVE21
